Set: Tonsil-L1-Plasma
Species: Homo sapiens
Database: Enrichr library Azimuth 2023
Set type: marker genes of a cell type
Resource: https://azimuth.hubmapconsortium.org/

Genes (9):
- IGLV3-19 (immunoglobulin lambda variable 3-19)
- IGHV1-18 (immunoglobulin heavy variable 1-18)
- IGKV3-15 (immunoglobulin kappa variable 3-15)
- IGHV4-34 (immunoglobulin heavy variable 4-34)
- IGHV3-21 (immunoglobulin heavy variable 3-21)
- IGKV1-39 (immunoglobulin kappa variable 1-39)
- IGLV2-23 (immunoglobulin lambda variable 2-23)
- IGLV3-27 (immunoglobulin lambda variable 3-27)
- IGLV4-69 (immunoglobulin lambda variable 4-69)
